# SIP1

Organism: Homo sapiens
Source: miEAA, TransmiR Transcription factors precursor

microRNAs (5):
- hsa-mir-200a
- hsa-mir-200b
- hsa-mir-429
- hsa-mir-141
- hsa-mir-200c
